# positive regulation of DNA damage response, signal transduction by p53 class mediator

Organism: Xenopus tropicalis
Source: Gene Ontology annotations
Aspect: biological process
Evidence codes: IEA electronic annotation

Any process that activates, maintains or increases the rate of the cascade of processes induced by the cell cycle regulator phosphoprotein p53, or an equivalent protein, in response to the detection of DNA damage.

Genes annotated directly (1):
- eef1e1 (eukaryotic translation elongation factor 1 epsilon 1): acts upstream of or within, IEA

Identifier: GO:0043517
Synonyms: positive regulation of p53 induced by DNA damage response; up regulation of DNA damage response, signal transduction by p53 class mediator; up-regulation of DNA damage response, signal transduction by p53 class mediator; upregulation of DNA damage response, signal transduction by p53 class mediator
Parent terms: is a regulation of DNA damage response, signal transduction by p53 class mediator; is a positive regulation of signal transduction by p53 class mediator
Regulates: positively regulates DNA damage response, signal transduction by p53 class mediator
